Polymyositis
Homo sapiens, DisGeNET, curated associations

UMLS: C0085655
Class: Disease or Syndrome

Associated genes (5):
- TNF (tumor necrosis factor): score 0.40; CTD; 1 papers
- IL1B (interleukin 1 beta): score 0.32; CTD; 1 papers
- IL1A (interleukin 1 alpha): score 0.31; CTD; 1 papers
- IL6 (interleukin 6): score 0.31; CTD; 1 papers
- CYP27B1 (cytochrome P450 family 27 subfamily B member 1): score 0.30; CTD; 1 papers
